GO0000775 chromosome centromeric region
Mus musculus, miEAA, miRWalk GO mature

microRNAs (29):
- mmu-let-7b-5p
- mmu-miR-124-3p
- mmu-miR-125b-5p
- mmu-miR-136-5p
- mmu-miR-140-5p
- mmu-miR-149-5p
- mmu-miR-15a-5p
- mmu-miR-17-5p
- mmu-miR-181a-5p
- mmu-miR-19b-3p
- mmu-miR-204-5p
- mmu-miR-223-3p
- mmu-miR-24-3p
- mmu-miR-26a-5p
- mmu-miR-297a-5p
- mmu-miR-29a-3p
- mmu-miR-29b-3p
- mmu-miR-301b-3p
- mmu-miR-30e-5p
- mmu-miR-324-3p
- mmu-miR-340-5p
- mmu-miR-34b-5p
- mmu-miR-362-5p
- mmu-miR-425-5p
- mmu-miR-468-3p
- mmu-miR-541-5p
- mmu-miR-758-3p
- mmu-miR-7b-5p
- mmu-miR-9-5p
